Organism: Rattus norvegicus
Source: miEAA, GO Annotations indirect mature

microRNAs (1):
rno-miR-34a-3p

microRNA set: positive regulation of cell cycle G1/S phase transition (GO:1902808)
